CYSLTR2 (Homo sapiens): relations recorded in curated interaction databases

CYSLTR2 interacts with ATP5MC2 (IntAct/BioGRID) [PMID 28298427]; CASK (IntAct) [PMID 26617989]; CYSLTR1 (IntAct/BioGRID) [PMID 17693579, 21203429]; DBI (IntAct/BioGRID) [PMID 28298427]; DLG1 (IntAct) [PMID 21525870, 24550280, 26617989, 29144123, 30126976]; DLG3 (IntAct) [PMID 29144123, 30126976]; DLG4 (IntAct) [PMID 29144123, 30126976]; ENO1 (IntAct/BioGRID) [PMID 28298427]; GNAS (IntAct/BioGRID) [PMID 28298427]; GRIK1 (IntAct/BioGRID) [PMID 28298427]; H1-1 (IntAct/BioGRID) [PMID 30021884]; HSP90B1 (IntAct/BioGRID) [PMID 28298427]; KRTAP1-1 (IntAct/BioGRID) [PMID 32296183]; LIN7C (IntAct) [PMID 26617989]; LNX1 (IntAct/BioGRID) [PMID 32296183]; MAGI1 (IntAct) [PMID 29144123, 30126976]; MPDZ (IntAct) [PMID 29144123, 30126976]; MPP7 (IntAct) [PMID 26617989]; MTUS2 (IntAct/BioGRID) [PMID 32296183]; NCKIPSD (IntAct/BioGRID) [PMID 28298427]; PCDH9 (IntAct/BioGRID) [PMID 28298427]; PCMT1 (IntAct/BioGRID) [PMID 28298427]; PDZK1 (IntAct) [PMID 29144123, 30126976]; PLD3 (IntAct) [PMID 26617989]; RNASEK (IntAct/BioGRID) [PMID 28298427].
CYSLTR2 interacts with RNF144A (IntAct/BioGRID) [PMID 28298427]; RTN4 (IntAct/BioGRID) [PMID 28298427]; SCRIB (IntAct) [PMID 29144123, 30126976]; SNTA1 (IntAct) [PMID 29144123, 30126976]; SNTB1 (IntAct) [PMID 29144123, 30126976]; SVOP (IntAct/BioGRID) [PMID 28298427]; TTC19 (IntAct/BioGRID) [PMID 28298427]; YIPF6 (IntAct/BioGRID) [PMID 28298427]; YWHAE (IntAct/BioGRID) [PMID 28298427].